# allophanate hydrolase activity

Organism: Saccharomyces cerevisiae S288C
Source: Gene Ontology annotations
Aspect: molecular function
Evidence codes: IEA electronic annotation; IMP mutant phenotype; RCA reviewed computational analysis

Catalysis of the reaction: H2O + 3 H+ + urea-1-carboxylate = 2 CO2 + 2 NH4.

Genes annotated directly (1):
- DUR12 (bifunctional urea carboxylase/allophanate hydrolase): enables, IMP PMID:6105114; IEA; RCA (part of allantoin catabolic process; occurs in cytosol; has input water; has input hydron; has input urea-1-carboxylate); RCA (part of urea catabolic process; occurs in cytosol; has input water; has input hydron; has input urea-1-carboxylate)

Identifier: GO:0004039
Parent terms: is a hydrolase activity, acting on carbon-nitrogen (but not peptide) bonds, in linear amides
